neuromast hair cell development
Danio rerio, Gene Ontology annotations

The process whose specific outcome is the progression of a neuromast hair cell over time, from its formation to the mature structure. A neuromast hair cell is a hair cell that acts as a sensory receptor of the neuromast; it is morphologically polarized as a result of the relative position of the single kinocilium and the clusters of stereocilia on its apical surface. Cell development does not include the steps involved in committing a cell to a specific fate.

Identifier: GO:0035675
Parent terms: is a neuron development; part of neuromast hair cell differentiation
Child terms with annotated genes: anterior lateral line neuromast hair cell development (2); posterior lateral line neuromast hair cell development (7); neuromast hair cell morphogenesis (1)
Aspect: biological process
Evidence codes: IGI genetic interaction; IMP mutant phenotype

Genes annotated directly (14):
- irf7 (interferon regulatory factor 7): acts upstream of or within, IMP PMID:34779143
- trrap (transformation/transcription domain-associated protein): involved in, IMP PMID:31231791
- dcdc2b (doublecortin domain containing 2B): acts upstream of or within, IMP PMID:25601850
- atp11a (ATPase phospholipid transporting 11A): acts upstream of or within, IMP PMID:40223426
- slc4a2b (solute carrier family 4 member 2b): acts upstream of or within, IMP PMID:33044947
- atoh1a (atonal bHLH transcription factor 1a): acts upstream of or within, IMP PMID:21084119
- otofb (otoferlin b): acts upstream of or within, IMP PMID:33979209
- mcoln1a (mucolipin TRP cation channel 1a): acts upstream of or within, IGI with ZFIN:ZDB-GENO-180409-5 PMID:28449103
- slc33a2 (solute carrier family 33 member 2): acts upstream of or within, IMP PMID:41031086
- atp6v0d1 (ATPase H+ transporting V0 subunit d1): acts upstream of or within, IMP PMID:21844891
- mcoln1b (mucolipin TRP cation channel 1b): acts upstream of or within, IGI with ZFIN:ZDB-GENO-180409-5 PMID:28449103
- abcb6a (ATP binding cassette subfamily B member 6 (LAN blood group) a): acts upstream of or within, IMP PMID:39557842
- slc44a4 (solute carrier family 44 member 4): involved in, IMP PMID:28013291
- smpx (small muscle protein X-linked): acts upstream of or within, IMP PMID:38570547

Further genes annotated to more specific terms (8):
- lhfpl5b (LHFPL tetraspan subfamily member 5b)
- lrp5 (low density lipoprotein receptor-related protein 5)
- hcn1 (hyperpolarization activated cyclic nucleotide gated potassium channel 1)
- insm1a (INSM transcriptional repressor 1a)
- stat3 (signal transducer and activator of transcription 3 (acute-phase response factor))
- tmem132e (transmembrane protein 132E)
- gpr156 (G protein-coupled receptor 156)
- s1pr2 (sphingosine-1-phosphate receptor 2)
